asymmetric synapse
Homo sapiens, miEAA, miRPathDB GO Cellular component mature

microRNAs (10):
hsa-miR-3150a-3p, hsa-miR-331-3p, hsa-miR-3978, hsa-miR-4261, hsa-miR-451a, hsa-miR-487a-3p, hsa-miR-487b-3p, hsa-miR-6763-5p, hsa-miR-7110-3p, hsa-miR-744-5p
